COPI-coated vesicle
Homo sapiens, Harmonizome dataset GO Cellular Component Annotations 2023

A vesicle with a coat formed of the COPI coat complex proteins. COPI-coated vesicles are found associated with Golgi membranes at steady state, are involved in Golgi to endoplasmic reticulum (retrograde) vesicle transport, and possibly also in intra-Golgi transport. (Gene Ontology, GO_0030137)

Link: http://amigo.geneontology.org/amigo/term/GO:0030137
Set type: cellular component
Association: gene-cellular component associations from curated gene annotations
Measurement: association by literature curation

Genes (7):
KDELR1, KDELR2, KDELR3, TMED10, TMED2, VMA12, VMA22
